Organism: Candida dubliniensis CD36
Source: Gene Ontology annotations
Aspect: molecular function
Evidence codes: IEA electronic annotation

Genes annotated directly (1):
- CD36_82950 (metalloendopeptidase): enables, IEA

Further genes annotated to more specific terms (244):
CD36_30790, MET6, ERG5, CTA7, CD36_16700, MRR2, CD36_60380, ADH5, ERG3, ERG11, CD36_35415, CD36_53820, CD36_16350, ZCF4, CYP52A5, CD36_44030, ZCF11, ZCF35, SOD6, CD36_10150, ZCF21, GIS2, FDH3, FGR27, ADA2,
ALK2, SOD4, CD36_46700, CD36_52680, UBR1, PEX2, SOD1, CD36_64540, UME6, CD36_16360, CD36_20690, LEU3, FET33, CD36_33310, ZFU2, PMI1, AMO1, ADAEC, CD36_29600, ZCF2, CD36_21520, CD36_32790, ZCF8, GAL4, CD36_81030,
GLN3, CD36_16820, CAT8, CD36_71500, ASH1, CD36_54250, ZCF16, MAC1, CD36_41280, ERG25, PUT3, LYS142, POL2, CD36_60390, ZCF30, CD36_13140, CD36_34070, SUC1, APE2, REI1, ADH1, CD36_72540, LKH1, GAT1, SEF2,
APN1, CD36_52470, PEX12, CD36_17080, NAM7, DCP2, SEC24, SUR2, CD36_27840, ZCF9, CD36_03710, MMS21, CD36_84750, CD36_28230, CD36_40350, ZCF17, SOD5, CD36_21350, STB5, YFH1, CD36_26640, ZCF13, HRT1, GAL7, ZCF27,
TAC1, ECM14, ZCF25, CD36_24180, ALK3-A, ZCF23, CD36_00400, ZCF18, CD36_34000, CD36_73520, DBF4, CD36_46330, HAL9, FCR1, ZCF29, ZCF26, UGA33, ARO80, CCS1, CTF1, CD36_27380, CD36_15560, ZCF15, CD36_18160, CD36_42830,
CD36_52560, CD36_15640, CWT1, CD36_28780, ZCF31, HQD2, SCS7, LYS14, CD36_82060, CD36_28370, CD36_09220, ADH2, ZCF14, CD36_50060, GZF3, CD36_86080, CYR1, CD36_17360, CD36_83250, CD36_81500, CD36_16110, CKS1, LYS144, LYS143, ZCF5,
UGA32, UME7, ZCF3, TEA1, CD36_23560, CD36_81180, CD36_31960, ZCF24, ARG81, CD36_29690, NCE103, CD36_74020, SAM4, ZCF38, FCA1, ZCF19, CD36_71190, OFD1, ZCF39, RPC11, GLT1, ZNC1, CD36_51780, RPA12, AHR1,
CUP2, LAP41, LAP4, CD36_02310, WOR2, XYL2, RGT1, CD36_46510, SFU1, ARG83, ZCF32, CD36_23130, CD36_60410, SOD3, DIT2, ZPR1, CD36_08170, CTA4, UPC2, SEF1, CD36_28480, CD36_13280, CD36_00030, FGR17, ERG251,
ECM22, BRG1, CD36_60400, WAR1, SEC23, ROB1, CD36_11000, CD36_01350, CD36_83570, CD36_71010, ALK6, CD36_01700, CD36_21470, CD36_28600, ASG1, ZCF1, CZF1, UGA3, CD36_64950, CD36_62710, MRR1, CD36_17070, CD36_40380, IFE1, SUT1,
AMO2, MRE11, CD36_44320, ZCF20, CDG1, FPG1, DAL81, FBA1, CD36_17460, ZCF10, AFG3, SIZ1, CD36_28950, ALK8, ZCF22, RAD5, CD36_41560, GLO1, IFE2

GO term: transition metal ion binding
Binding to a transition metal ions; a transition metal is an element whose atom has an incomplete d-subshell of extranuclear electrons, or which gives rise to a cation or cations with an incomplete d-subshell. Transition metals often have more than one valency state. Biologically relevant transition metals include vanadium, manganese, iron, copper, cobalt, nickel, molybdenum and silver.
Identifier: GO:0046914
Parent terms: is a metal ion binding
Child terms with annotated genes: iron ion binding (29); copper ion binding (14); zinc ion binding (196); manganese ion binding (6)
